# Prolonged neonatal jaundice

Organism: Homo sapiens
Source: DisGeNET, all sources
Class: Finding

Score 0.1 to 0.3 (59):
ACADL, ADAR, JAG1, ATP1A3, ATP6AP1, ATP7A, CACNA1A, COL6A1, EPB41, G6PD, GALK1, GPC3, GPC1, GYPC, HNRNPK, MECP2, KMT2A, MPV17, NPC1, PEPD, PEX1, PKLR, POU1F1, PRPS1, SMPD1,
SPTA1, SPTB, TRHR, AAAS, LZTR1, PEX3, CASK, EED, PIGQ, TBX19, RNASEH2A, NPC2, ADAMTS13, TREX1, AMACR, SAMHD1, PARS2, UGT1A10, UGT1A8, UGT1A7, UGT1A6, UGT1A5, UGT1A9, UGT1A4, UGT1A1,
UGT1A3, QRICH1, KMT2E, IFIH1, RNASEH2B, RNASEH2C, VMA22, CDAN1, RNU4ATAC

UMLS: C1859236
